Organism: Mus musculus
Source: PANTHER Pathway, Enrichment Map gene sets
Note: members projected from human orthologs

Genes (36):
- Gna11 (guanine nucleotide binding protein, alpha 11)
- Gna14 (guanine nucleotide binding protein, alpha 14)
- Gnaq (guanine nucleotide binding protein, alpha q polypeptide)
- Gnb1 (guanine nucleotide binding protein (G protein), beta 1)
- Gnb2 (guanine nucleotide binding protein (G protein), beta 2)
- Gnb3 (guanine nucleotide binding protein (G protein), beta 3)
- Gnb4 (guanine nucleotide binding protein (G protein), beta 4)
- Gnb5 (guanine nucleotide binding protein (G protein), beta 5)
- Gng10 (guanine nucleotide binding protein (G protein), gamma 10)
- Gng12 (guanine nucleotide binding protein (G protein), gamma 12)
- Gng2 (guanine nucleotide binding protein (G protein), gamma 2)
- Gng3 (guanine nucleotide binding protein (G protein), gamma 3)
- Gng4 (guanine nucleotide binding protein (G protein), gamma 4)
- Gng7 (guanine nucleotide binding protein (G protein), gamma 7)
- Gng8 (guanine nucleotide binding protein (G protein), gamma 8)
- Gngt2 (guanine nucleotide binding protein (G protein), gamma transducing activity polypeptide 2)
- Oxtr (oxytocin receptor)
- Plcb1 (phospholipase C, beta 1)
- Plcb2 (phospholipase C, beta 2)
- Plcb3 (phospholipase C, beta 3)
- Plcb4 (phospholipase C, beta 4)
- Plcd1 (phospholipase C, delta 1)
- Plcd4 (phospholipase C, delta 4)
- Plce1 (phospholipase C, epsilon 1)
- Plcg1 (phospholipase C, gamma 1)
- Plcg2 (phospholipase C, gamma 2)
- Plcz1 (phospholipase C, zeta 1)
- Prkca (protein kinase C, alpha)
- Prkcb (protein kinase C, beta)
- Prkcd (protein kinase C, delta)
- Prkce (protein kinase C, epsilon)
- Prkcg (protein kinase C, gamma)
- Prkch (protein kinase C, eta)
- Prkci (protein kinase C, iota)
- Prkcq (protein kinase C, theta)
- Prkcz (protein kinase C, zeta)

Pathway: Oxytocin receptor mediated signaling pathway
Identifier: P04391
